Organism: Homo sapiens
Source: PanelApp Australia gene panels (green: diagnostic grade; amber: borderline; red: low evidence)

Genes on the panel (51):
- ADCY10 (adenylate cyclase 10): amber, (monoallelic; Hypercalciuria, absorptive, susceptibility to, MIM#143870) PMID:11932268
- AIRE (autoimmune regulator): green, (monoallelic; Autoimmune polyendocrinopathy syndrome , type I, with or without reversible metaphyseal dysplasia, OMIM #240300)
- ALPL (alkaline phosphatase, biomineralization associated): green, (both monoallelic and biallelic (but biallelic mutations cause a more severe disease form); Hypophosphatasia, infantile, OMIM #241500; Hypophosphatasia, childhood, OMIM #241510)
- AP2S1 (adaptor related protein complex 2 subunit sigma 1): green, (monoallelic; Hypocalciuric hypercalcaemia, type III, MIM# 600740; MONDO:0010926) PMID:23222959 PMID:33729479
- ATP6V0A4 (ATPase H+ transporting V0 subunit a4): red, (biallelic; renal tubular acidosis, distal, 3, with or without sensorineural hearing loss MONDO:0011268) PMID:35738466
- ATP6V1B1 (ATPase H+ transporting V1 subunit B1): green, (both monoallelic and biallelic; renal tubular acidosis, distal, 2, with progressive sensorineural hearing loss MONDO:0009968) PMID:35738466 PMID:18386070
- CASR (calcium sensing receptor): green, (both monoallelic and biallelic (but biallelic mutations cause a more severe disease form); Hyperparathyroidism, neonatal MIM#239200; Hypocalcemia, autosomal dominant MIM#601198) PMID:7916660 PMID:7726161
- CDC73 (cell division cycle 73): green, (monoallelic; Hyperparathyroidism-jaw tumour syndrome, MIM# 145001; Hyperparathyroidism, familial primary, MIM# 145000) PMID:12434154
- CDKN1B (cyclin dependent kinase inhibitor 1B): green, (monoallelic; Multiple endocrine neoplasia type 4, MEN4, OMIM #610755)
- CLCN5 (Cl-/H+ antiporter 5): green, (x-linked; Hypophosphatemic rickets, MIM# 300554; Hypophosphatemic rickets, MIM# 300554)
- CTNS (cystinosin, lysosomal cystine transporter): green, (biallelic; Cystinosis, nephropathic MIM#219800)
- CYP24A1 (cytochrome P450 family 24 subfamily A member 1): green, (biallelic; Hypercalcaemia, infantile, 1, MIM# 143880; MONDO:0020739) PMID:21675912 PMID:22047572
- CYP27B1 (cytochrome P450 family 27 subfamily B member 1): green, (biallelic; Vitamin D-dependent rickets, type I MIM#264700) PMID:9486994 PMID:9415400
- CYP2R1 (cytochrome P450 family 2 subfamily R member 1): green, (biallelic; Rickets due to defect in vitamin D 25-hydroxylation deficiency MIM#600081) PMID:15128933 PMID:28548312
- DMP1 (dentin matrix acidic phosphoprotein 1): green, (biallelic; Hypophosphatemic rickets MIM#241520) PMID:32920683 PMID:17033625
- EHHADH (enoyl-CoA hydratase and 3-hydroxyacyl CoA dehydrogenase): green, (monoallelic; Fanconi renotubular syndrome 3 MONDO:0014275) PMID:24401050 PMID:35738466
- ENPP1 (ectonucleotide pyrophosphatase/phosphodiesterase 1): green, (biallelic; Hypophosphatemic rickets, autosomal recessive, 2, MIM# 613312) PMID:20016754 PMID:20137773
- FAH (fumarylacetoacetate hydrolase): green, (biallelic; Tyrosinemia, type I, MIM# 276700)
- FAM111A (FAM111 trypsin like peptidase A): green, (monoallelic; autosomal dominant Kenny-Caffey syndrome MONDO:0007478) PMID:23684011 PMID:32996714
- FAM20A (FAM20A golgi associated secretory pathway pseudokinase): green, (biallelic; Amelogenesis imperfecta, type IG (enamel-renal syndrome) MIM#204690) PMID:23434854 PMID:23697977
- FAM20C (FAM20C golgi associated secretory pathway kinase): green, (biallelic; Raine syndrome, MIM# 259775)
- FGF23 (fibroblast growth factor 23): green, (both monoallelic and biallelic; autosomal dominant hypophosphatemic rickets MONDO:0008660; familial hyperphosphatemic tumoral calcinosis/hyperphosphatemic hyperostosis syndrome MONDO:0100251) PMID:11062477 PMID:14966565
- FGFR1 (fibroblast growth factor receptor 1): amber, (monoallelic; osteoglophonic dwarfism MONDO:0008150) PMID:35738466 PMID:36999651
- GALNT3 (polypeptide N-acetylgalactosaminyltransferase 3): green, (biallelic; Tumoral calcinosis, hyperphosphatemic, familial, 1, MIM# 211900)
- GATA3 (GATA binding protein 3): green, (monoallelic; Hypoparathyroidism, sensorineural deafness, and renal dysplasia, OMIM #146255)
- GATM (glycine amidinotransferase): green, (monoallelic; Fanconi renotubular syndrome 1, MIM# 134600)
- GCM2 (GCM transcription factor 2): green, (both monoallelic and biallelic (but biallelic mutations cause a more severe disease form); Hyperparathyroidism 4, OMIM #617343; Hypoparathyroidism, familial isolated 2, OMIM #618883)
- GNA11 (G protein subunit alpha 11): green, (monoallelic; Hypocalcemia, autosomal dominant 2 MIM#615361; Hypocalciuric hypercalcemia, type II MIM#145981) PMID:23802536 PMID:23802516
- GNAS (GNAS complex locus): green, (monoallelic; Pseudohypoparathyroidism Ia, MIM#	103580)
- HRAS (HRas proto-oncogene, GTPase): green, (other; Costello syndrome MONDO:0009026) PMID:35738466 PMID:36943390
- INPPL1 (inositol polyphosphate phosphatase like 1): green, (biallelic; opsismodysplasia MONDO:0009785) PMID:23273567
- KL (klotho): amber, (both monoallelic and biallelic (but biallelic mutations cause a more severe disease form); Tumoral calcinosis, hyperphosphatemic, familial, 3 MIM#617994; Hyperphosphatemia) PMID:17710231 PMID:31013726
- MEN1 (menin 1): green, (monoallelic; Multiple endocrine neoplasia 1 MIM#131100)
- NHERF1 (NHERF family PDZ scaffold protein 1): red, (monoallelic; Nephrolithiasis/osteoporosis, hypophosphatemic, 2, MIM# 612287) PMID:18784102
- NRAS (NRAS proto-oncogene, GTPase): green, (other; Costello syndrome MONDO:0009026) PMID:24006476 PMID:35999193
- OCRL (OCRL inositol polyphosphate-5-phosphatase): green, (x-linked; Lowe syndrome, MIM# 309000; Dent disease 2, MIM #300555)
- PHEX (phosphate regulating endopeptidase X-linked): green, (x-linked; Hypophosphatemic rickets, MIM#307800)
- PTH (parathyroid hormone): green, (both monoallelic and biallelic; Hypoparathyroidism, familial isolated 1, MIM# 146200)
- PTH1R (parathyroid hormone 1 receptor): green, (monoallelic; Metaphyseal chondrodysplasia, Murk Jansen type, MIM# 156400; MONDO:0007982) PMID:7701349 PMID:29788189
- RET (ret proto-oncogene): green, (monoallelic; Multiple endocrine neoplasia IIA, MIM# 171400; Multiple endocrine neoplasia IIB, MIM# 162300)
- SBDS (SBDS ribosome maturation factor): red, (biallelic; Shwachman-Diamond syndrome, MIM# 260400)
- SGK3 (serum/glucocorticoid regulated kinase family member 3): red, (monoallelic; Hypophosphatemic rickets) PMID:31821448 PMID:21451460
- SLC12A1 (solute carrier family 12 member 1): green, (biallelic; Bartter syndrome, type 1, OMIM #601678)
- SLC2A2 (solute carrier family 2 member 2): green, (biallelic; glycogen storage disease due to GLUT2 deficiency MONDO:0009216) PMID:35738466
- SLC34A1 (solute carrier family 34 member 1): green, (both monoallelic and biallelic; Hypercalcaemia, infantile, 2 MIM#616963; Nephrolithiasis/osteoporosis, hypophosphatemic, 1, MIM#612286) PMID:26047794 PMID:33516786
- SLC34A3 (solute carrier family 34 member 3): green, (biallelic; Hypophosphataemic rickets with hypercalciuria, (MIM#241530)) PMID:32524022
- SLC4A1 (solute carrier family 4 member 1 (Diego blood group)): green, (both monoallelic and biallelic; renal tubular acidosis, distal, 4, with hemolytic anemia MONDO:0012700) PMID:35738466
- STX16 (syntaxin 16): green, (monoallelic; Pseudohypoparathyroidism, type IB, MIM#603233) PMID:14561710 PMID:15579741
- TBCE (tubulin folding cofactor E): green, (biallelic; Hypoparathyroidism-retardation-dysmorphism syndrome, OMIM #241410)
- TRPV6 (transient receptor potential cation channel subfamily V member 6): green, (biallelic; Hyperparathyroidism, transient neonatal, MIM# 618188) PMID:31930989 PMID:29861107
- VDR (vitamin D receptor): green, (biallelic; Rickets, vitamin D-resistant, type IIA, MIM# 277440) PMID:2849209 PMID:9005998

Panel: Calcium and Phosphate disorders
This panel was developed and is maintained by the KidGen Collaborative, and is a consensus panel used by VCGS and RMH. This panel was updated in Nov'22 to include all calcium and phosphate disorders, superseding the hypophosphataemic rickets, and renal abnormalities of calcium and phosphate metabolism panels.
Parent terms: is a Renal and urinary tract disorders; Endocrine disorders
